PMC10247733-41408 2023 863 MOESM2 ESM.pdf-572-ZNF333 ZNF333
Homo sapiens, Enrichr library Rummagene transcription factors

Study: PMC10247733
Set type: gene sets mined from supplementary tables of open-access papers
Resource: https://rummagene.com/

Genes (29):
ZNF665 ZNF398 ZNF346 ZNF408 ZNF334 ZNF384 ZNF341 ZNF383 ZNF160 ZNF35 ZNF365 ZNF354B ZNF354A ZNF366 ZNF394 ZNF354C ZNF385B ZNF362 ZNF395 ZNF397 ZNF358 ZNF335 ZNF367 ZNF385A ZNF385C
ZNF347 ZNF410 ZNF407 ZNF382
